organelle envelope
Saccharomyces cerevisiae S288C, Gene Ontology annotations

A double membrane structure enclosing an organelle, including two lipid bilayers and the region between them. In some cases, an organelle envelope may have more than two membranes.

Identifier: GO:0031967
Parent terms: is a cellular anatomical structure; part of membrane-bounded organelle; part of intracellular organelle
Child terms with annotated genes: nuclear envelope (175); mitochondrial envelope (558); organelle inner membrane (376); organelle outer membrane (131); organelle envelope lumen (98)
Aspect: cellular component
Further genes annotated only to more specific terms: 726
Evidence codes: IDA direct assay

Complexes and other annotated entities (2):
- TORC1 serine/threonine-protein kinase complex, TOR1 variant: located in, IDA PMID:12631735
- TORC1 serine/threonine-protein kinase complex, TOR2 variant: located in, IDA PMID:12631735
